Organism: Homo sapiens
Source: Alliance of Genome Resources disease annotations
Evidence codes: IDA direct assay; IEA electronic annotation; IEP expression pattern

Associated genes (10):
- ALPG (alkaline phosphatase, germ cell): implicated via orthology, IEA based on PHO8 (Sce)
- ALPI (alkaline phosphatase, intestinal): implicated via orthology, IEA based on PHO8 (Sce)
- ALPL (alkaline phosphatase, biomineralization associated): implicated via orthology, IEA based on PHO8 (Sce)
- ALPP (alkaline phosphatase, placental): implicated via orthology, IEA based on PHO8 (Sce)
- FGF8 (fibroblast growth factor 8): marker, IEP PMID:11764380
- IGF2 (insulin like growth factor 2): implicated, IDA PMID:17556377
- INSR (insulin receptor): implicated, IDA PMID:17556377
- PDGFB (platelet derived growth factor subunit B): marker, IEP PMID:8504434
- PDGFRB (platelet derived growth factor receptor beta): marker, IEP PMID:8504434
- TIMP3 (TIMP metallopeptidase inhibitor 3): marker, IEP PMID:15507671

Further genes annotated to more specific terms (1):
- GPC3 (glypican 3)

Disease: choriocarcinoma
A placenta cancer that has material basis in trophoblastic cells.
Identifier: DOID:3594
Synonyms: Choriocarcinomas; chorioepithelioma
Parent terms: is a placenta cancer; is a adenocarcinoma; is a trophoblastic neoplasm
Child terms with annotated genes: placental site trophoblastic tumor (1)
